Organism: Mus musculus
Source: Alliance of Genome Resources curated wild-type expression
Aspect: anatomical structure

Genes expressed here (13):
- Hoxa5 (homeobox A5): (TS20, RNA in situ) PMID:9603431; (TS20, RNA in situ) PMID:1976088; 1 more
- Hoxa7 (homeobox A7): (TS19, RNA in situ) PMID:8625838
- Hoxb3 (homeobox B3): (TS19, RNA in situ) PMID:8625838
- Hoxb4 (homeobox B4): (TS19, RNA in situ) PMID:8625838
- Hoxb5 (homeobox B5): (TS19, RNA in situ) PMID:8625838
- Hoxb6 (homeobox B6): (TS19, RNA in situ) PMID:8625838; (TS19, RNA in situ) PMID:8104549
- Hoxb8 (homeobox B8): (TS19, RNA in situ) PMID:8625838
- Hoxc5 (homeobox C5): (TS20, RNA in situ) PMID:1976088; (TS19, RNA in situ) PMID:8625838
- Hoxc6 (homeobox C6): (TS19, RNA in situ) PMID:8625838
- Hoxc8 (homeobox C8): (TS19, RNA in situ) PMID:8625838; (TS20, RNA in situ) PMID:9242489
- Hoxd4 (homeobox D4): (TS19, RNA in situ) PMID:8625838
- Hoxd8 (homeobox D8): (TS20, RNA in situ) PMID:1982431
- Pax1 (paired box 1): (TS20, RNA in situ) PMID:8625838

Structure: T11 vertebral cartilage condensation
Identifier: EMAPA:19379
Parent terms: is a thoracic vertebral cartilage condensation
